# Heme

Organism: Homo sapiens
Source: Harmonizome dataset HMDB Metabolites of Enzymes
Set type: metabolite
Association: protein-metabolite associations by manual literature curation
Measurement: association by literature curation

A heme is any tetrapyrrolic chelate of iron. (Chemical Entities of Biological Interest Ontology, CHEBI_30413)

Genes (165):
ABCB10, ABCB6, ABCB7, ALAD, ALAS1, ALAS2, AMBP, AOX1, BLVRA, BLVRB, CAT, CBS, CD163, CDC37, COX10, COX15, COX5A, CPOX, CYB561, CYB561D1, CYB561D2, CYB5A, CYB5B, CYB5D1, CYB5D2,
CYB5R4, CYBA, CYBB, CYBRD1, CYC1, CYCS, CYGB, CYP11A1, CYP11B1, CYP17A1, CYP19A1, CYP1A1, CYP1A2, CYP1B1, CYP20A1, CYP21A2, CYP24A1, CYP26A1, CYP26B1, CYP26C1, CYP27A1, CYP27B1, CYP27C1, CYP2A13, CYP2A6,
CYP2A7, CYP2B6, CYP2C18, CYP2C19, CYP2C8, CYP2C9, CYP2D6, CYP2E1, CYP2F1, CYP2J2, CYP2R1, CYP2S1, CYP2U1, CYP2W1, CYP39A1, CYP3A4, CYP3A43, CYP3A5, CYP3A7, CYP46A1, CYP4A11, CYP4A22, CYP4B1, CYP4F11, CYP4F12,
CYP4F2, CYP4F22, CYP4F3, CYP4F8, CYP4V2, CYP4X1, CYP4Z1, CYP51A1, CYP7A1, CYP7B1, CYP8B1, EIF2AK1, EPX, FA2H, FADS1, FADS2, FADS3, FECH, FLVCR1, FRRS1, FXN, GUCY1B1, GUCY1B2, HBA1, HBB,
HBD, HBE1, HBG1, HBG2, HBM, HBQ1, HBZ, HCCS, HEBP1, HEBP2, HERC2, HFE, HMBS, HMOX1, HMOX2, HPX, HRG, IDO1, IDO2, KCNMA1, LPO, MB, MPO, NENF, NFE2,
NFE2L1, NGB, NOS1, NOS2, NOS3, NOX1, NOX4, NOX5, NRF1, PGRMC1, PGRMC2, POR, PPOX, PRDM2, PTGIS, PTGS1, PTGS2, PXDN, PXDNL, RSAD2, SDHC, SDHD, SLC25A28, SLC25A37, SLC46A1,
SLC48A1, STEAP1, STEAP2, STEAP3, STEAP4, SUCLA2, SUOX, TBXAS1, TF, TPO, TSPO, UQCR10, UQCRH, UROD, UROS

Link: http://www.hmdb.ca/metabolites/HMDB03178
